Organism: Homo sapiens
Source: Probes & Drugs

Targets (4):
- CCR1 (C-C motif chemokine receptor 1): cellular pActivity 4.78
- CCR5 (C-C motif chemokine receptor 5): cellular pActivity 5.62
- CCR8 (C-C motif chemokine receptor 8): cellular pActivity 5.11
- HDAC6 (histone deacetylase 6): biochemical pActivity 5.99

Compound: ABAMETAPIR
